Transcription factor: TBX10 (T-box transcription factor 10)
Species: Homo sapiens
Database: ChEA3 tissue library, lung
Content: genes co-expressed with the factor in samples of this tissue

Co-expressed genes (300):
SIGLEC29P, OR13G1, PGAM4P2, GAPDHP53, OR4A11P, CNOT4P1, WI2-2118C23.2, RPL12P45, SDHDP6, RP11-401G5.1, RP6-22P16.1, OR5J7P, RP11-536C10.13, GS1-388B5.5, RP11-1137G4.4, RP11-453N3.1, GUSBP10, GSTA11P, RP11-471G13.2, MTND1P14, RP11-726G23.12, CTA-440B3.1, RP11-378I6.2, IGLVI-38, CTD-2336O2.4,
UBE2DNL, OR4U1P, CTC-360J11.5, RP11-512G4.1, CTA-298G8.2, PIP5K1P2, AC006335.10, MTND6P1, FGFR3P1, RPP40P1, FAM8A3P, RP11-598G2.1, AC009947.2, CHMP1AP1, CTD-2020P22.1, RP11-378N18.1, AC068287.1, RP11-362M19.1, RP4-630C24.1, RP11-274E7.1, DKKL1P1, KRTAP6-2, CXorf51A, AC006499.5, RP11-654F3.1,
RP11-313I2.10, ASS1P9, RP13-565O16.2, OR4A7P, OR6T1, OR52Z1, RP11-31H15.2, COX6CP15, AP000362.1, RP11-1325J9.1, RP11-652G5.1, NANOGP10, MTND2P17, OR7E103P, RP11-745K9.2, AC114755.3, RP11-2G1.3, SURF6P1, RP11-339D20.1, RP11-798K23.3, OR5M10, CDY11P, AHCYP4, CRYGD, OR5AS1,
RPS20P25, FCN2, OR6M3P, SPACA1, RPL7AP61, LRRC34P1, RP5-884C9.3, NDUFA5P6, PPP1R2P5, CR848007.5, OR4X2, RP11-205M3.1, CTD-2619J13.1, OR9H1, RP11-178H8.3, CTD-3145H4.1, ZNF736P6Y, RP11-432M8.19, RP11-560A7.1, RP11-1149M3.2, RP11-267C16.2, RP11-313I2.7, PCNAP3, OR7E104P, RP11-702L6.1,
OR10H4, RP11-485B17.5, RP11-760D2.4, OR7A1P, POTEB2, SDR42E1P4, ASS1P4, ASB17, CTC-311G1.1, AC012362.3, RP4-552O12.1, RP11-457I16.4, OR52A4P, FAM166AP2, RP1-59B16.1, OR4Q2, RP11-147B8.4, VN1R40P, RP11-1081L13.3, AF146191.8, RP4-743O11.1, OR51F5P, LL22NC03-30E12.13, RP11-125A15.3, USP17L16P,
AC023128.2, SDAD1P4, ARHGAP42P2, PDCL3P1, AMYP1, OR52I2, RP11-248J23.7, RP11-597A11.3, OR2A15P, RP11-501M7.1, RP11-160H12.3, RP11-440J4.2, IGKV2D-26, OR4C46, ESRRAP1, RP6-186E3.1, RP1-241P17.7, CCER1, SRY, SPATA31F1, MED15P1, SLC25A6P6, MTND4LP12, ENTR1P1, RP11-96J19.4,
RP11-639F1.2, PFN1P9, FECHP1, MARK2P15, AC093899.3, MTCO3P42, MTCYBP11, RP11-761B3.1, RP11-87O11.1, RP11-57B24.2, NPAP1P7, DYNLL1P5, AC127383.1, OR13C7, MTND3P9, PABPC1P9, RP6-60B16.1, OR5BD1P, CAPNS1P1, PABPC1P13, BSNDP2, CTC-523E23.9, AQP12A, RP11-30M20.1, TUBAP1,
TRBV8-2, HBBP1, KRTAP9-9, RP11-440D17.6, RP11-497K15.1, IFNA6, OR2Q1P, RP11-466G12.3, TTLL8, FAM231A, RP11-158O16.1, TRBV7-4, ILF2P2, MAN1A2P1, OR2V2, RP11-112L18.1, RBMXL2, SLC16A1P1, RP13-644M16.5, ANP32D, BMP6P1, IGKV2-26, LAMTOR5P1, RP11-108F13.2, RP3-428A13.1,
CEBPE, RPL18P11, FAM8A2P, SPATA31F3, RP1-66C13.4, PSMC1P7, CA5AP1, TET1P1, BPIFB3, CTD-2587H24.4, IFNA5, CTD-2345M20.2, CELA3A, EDDM3B, VN1R104P, AKR1B1P2, RP11-618I10.2, RP11-1060J15.3, H2AC2P, KRT90P, MTND5P6, MTND4P17, CTD-3116E22.6, AP000593.5, OR5B2,
MTCO1P48, CCNG1P1, CTC-311G1.2, ZNF705B, OR2AT4, NF1P6, TPPP2, AC004899.3, CTD-3187F8.7, RP11-359P18.1, RPL23AP24, ATP6V1G1P4, AC010731.4, BDP1P, RP11-586E1.1, OR4K2, OR5G3, KLF18, IQCJ, BMP10, RP11-62C3.8, AC073264.6, CIR1P2, RP11-509P12.1, HTR1E,
ACTR3BP5, RP11-226P1.1, RP11-361M4.1, OR51R1P, GXYLT1P2, CTB-23I7.2, CTB-164L20.1, WEE2, RP11-493G17.4, FAM90A11, NPM1P38, DAMA-236L13.19, DPRXP5, RP5-1061H20.3, DPPA3P1, RP11-1021O19.2, REG3A, THRAP3P1, PRTN3, AC090453.1, OR7G2, RP11-413E6.11, ZNF519P3, WBP1LP2, HNRNPCL1,
MTND2P21, AC011380.8, PGBP, TMEM235, RP11-312A15.3, RP11-56P9.5, RP11-274M17.1, NCOA4, BIN2P1, SGO1P2, RP11-337A23.5, RP5-1055C14.6, INSL3, OR10G3, OR6C74, RP11-193H5.8, RP11-304C12.4, CTB-23I7.3, OR4C13, OR4K7P, AP000350.10, RP11-172C16.4, LY6G6D, OR10J2P, MFSD1P1
